# Chromosomal passenger complexes (CPC)

Organism: Drosophila melanogaster
Source: FlyBase gene groups

Meiotic chromosomal passenger complex (CPC-MEI) (4):
- aurB (aurora B)
- aust (australin)
- Det (Deterin)
- Incenp (Inner centromere protein)

Mitotoic chromosomal passenger complex (CPC-MIT) (4):
Det, borr, Incenp, aurB

Identifier: FBgg0000127
Child terms with annotated genes: Meiotic chromosomal passenger complex (CPC-MEI) (4); Mitotoic chromosomal passenger complex (CPC-MIT) (4)
